Organism: Candida parapsilosis CDC317
Source: Gene Ontology annotations
Aspect: biological process
Evidence codes: IEA electronic annotation

Genes annotated directly: acts upstream of or within, IEA (5):
- SKP1 (SCF ubiquitin ligase subunit)
- ACC1 (acetyl-CoA carboxylase)
- CPAR2_703140 (bifunctional diacylglycerol cholinephosphotransferase/ethanolaminephosphotransferase)
- CPAR2_212980 (diacylglycerol kinase)
- FAS2 (trifunctional fatty acid synthase subunit)

GO term: mitotic nuclear membrane biogenesis
A process in which the nuclear inner or outer membrane is synthesized, aggregates, and bonds together during mitotic nuclear division.
Identifier: GO:0101026
Synonyms: nuclear membrane biogenesis involved in mitotic nuclear division
Parent terms: is a membrane organization; is a nuclear membrane biogenesis; is a mitotic cell cycle process; part of mitotic nuclear division
